Organism: Homo sapiens
Source: Harmonizome dataset GO Biological Process Annotations 2023
Set type: biological process
Association: gene-biological process associations from curated gene annotations
Measurement: association by literature curation

Genes (45):
- GRPEL1 (GrpE like 1, mitochondrial)
- PINK1 (PTEN induced kinase 1)
- TOMM5 (translocase of outer mitochondrial membrane 5)
- FIS1 (fission, mitochondrial 1)
- FBXO7 (F-box protein 7)
- TIMM9 (translocase of inner mitochondrial membrane 9)
- TOMM7 (translocase of outer mitochondrial membrane 7)
- TIMM13 (translocase of inner mitochondrial membrane 13)
- GRPEL2 (GrpE like 2, mitochondrial)
- PAM16 (presequence translocase associated motor 16)
- TSPO (translocator protein)
- BCAP31 (B cell receptor associated protein 31)
- TIMM17A (translocase of inner mitochondrial membrane 17A)
- MGARP (mitochondria localized glutamic acid rich protein)
- TIMM23B (translocase of inner mitochondrial membrane 23 homolog B)
- HSPD1 (heat shock protein family D (Hsp60) member 1)
- TIMM8B (translocase of inner mitochondrial membrane 8 homolog B)
- TIMM10 (translocase of inner mitochondrial membrane 10)
- TIMM50 (translocase of inner mitochondrial membrane 50)
- TOMM20L (translocase of outer mitochondrial membrane 20 like)
- PITRM1 (pitrilysin metallopeptidase 1)
- TIMM44 (translocase of inner mitochondrial membrane 44)
- TOMM34 (translocase of outer mitochondrial membrane 34)
- TIMM21 (translocase of inner mitochondrial membrane 21)
- TOMM40L (translocase of outer mitochondrial membrane 40 like)
- HK2 (hexokinase 2)
- TOMM40 (translocase of outer mitochondrial membrane 40)
- MFN2 (mitofusin 2)
- RALA (RAS like proto-oncogene A)
- CHCHD4 (coiled-coil-helix-coiled-coil-helix domain containing 4)
- HK1 (hexokinase 1)
- GDAP1 (ganglioside induced differentiation associated protein 1)
- AIFM1 (apoptosis inducing factor mitochondria associated 1)
- AIP (AHR interacting HSP90 co-chaperone)
- DNAJC19 (DnaJ heat shock protein family (Hsp40) member C19)
- TOMM22 (translocase of outer mitochondrial membrane 22)
- AKT1 (AKT serine/threonine kinase 1)
- TIMM17B (translocase of inner mitochondrial membrane 17B)
- TIMM23 (translocase of inner mitochondrial membrane 23)
- DNLZ (DNL-type zinc finger)
- MFF (mitochondrial fission factor)
- ROMO1 (reactive oxygen species modulator 1)
- TOMM70 (translocase of outer mitochondrial membrane 70)
- TOMM20 (translocase of outer mitochondrial membrane 20)
- DNAJC15 (DnaJ heat shock protein family (Hsp40) member C15)

Gene set: establishment of protein localization to mitochondrion
The directed movement of a protein to a specific location in the mitochondrion. (Gene Ontology, GO_0072655)
Link: http://amigo.geneontology.org/amigo/term/GO_0072655
